Organism: Schizosaccharomyces pombe
Source: Gene Ontology annotations
Aspect: biological process
Evidence codes: IDA direct assay

Genes annotated directly (1):
- sap1 (switch-activating protein Sap1): involved in, IDA PMID:16166653

Further genes annotated to more specific terms (2):
reb1, rtf1

GO term: site-specific DNA replication termination
A DNA replication termination process that takes place at a specific termination site.
Identifier: GO:0071170
Parent terms: is a DNA replication termination
Child terms with annotated genes: site-specific DNA replication termination at RTS1 barrier (1); cis-acting DNA replication termination (1)
